myelin sheath abaxonal region
Gallus gallus, Gene Ontology annotations

The region of the myelin sheath furthest from the axon.

Identifier: GO:0035748
Parent terms: is a cellular anatomical structure; part of myelin sheath
Aspect: cellular component
Evidence codes: IEA electronic annotation

Genes annotated directly: located in, IEA (5):
- DLG1 (discs large MAGUK scaffold protein 1)
- PRKCZ (protein kinase C zeta)
- EXOC4 (exocyst complex component 4)
- SCRIB (scribble planar cell polarity protein)
- ITGB1 (integrin subunit beta 1)
